# Fructose-1,6-diphosphatase Deficiency

Organism: Rattus norvegicus
Source: SMPDB, Enrichment Map gene sets
Note: members projected from human orthologs

Genes (19):
- Aldoa (aldolase, fructose-bisphosphate A)
- Bpgm (bisphosphoglycerate mutase)
- Eno1 (enolase 1)
- Fbp1 (fructose-bisphosphatase 1)
- G6pc1 (glucose-6-phosphatase catalytic subunit 1)
- Galm (galactose mutarotase)
- Gpi (glucose-6-phosphate isomerase)
- Hk2 (hexokinase 2)
- Mdh2 (malate dehydrogenase 2)
- Mpc1 (mitochondrial pyruvate carrier 1)
- Pank1 (pantothenate kinase 1)
- Pc (pyruvate carboxylase)
- Pck1 (phosphoenolpyruvate carboxykinase 1)
- Pgam2 (phosphoglycerate mutase 2)
- Pgm1 (phosphoglucomutase 1)
- Slc25a11 (solute carrier family 25 member 11)
- Slc2a2 (solute carrier family 2 member 2)
- Slc37a4 (solute carrier family 37 member 4)
- Tpi1l2 (triosephosphate isomerase 1 like 2)

Identifier: SMP0000562
